chemical compound accumulation: increased (sphingoid)
Saccharomyces cerevisiae S288C, Saccharomyces Genome Database phenotype annotations

Parent terms: is a chemical compound accumulation: increased

Genes whose perturbation gives this phenotype (1):
- SAC1 (phosphatidylinositol-3-phosphatase SAC1): null, classical genetics PMID:20182505
